Organism: Mus musculus
Source: miEAA, miRWalk GO mature

microRNAs (16):
- mmu-let-7b-5p
- mmu-miR-124-3p
- mmu-miR-149-5p
- mmu-miR-15a-5p
- mmu-miR-181a-5p
- mmu-miR-1a-3p
- mmu-miR-24-3p
- mmu-miR-26a-5p
- mmu-miR-324-3p
- mmu-miR-340-5p
- mmu-miR-425-5p
- mmu-miR-541-5p
- mmu-miR-574-5p
- mmu-miR-758-3p
- mmu-miR-7b-5p
- mmu-miR-9-5p

microRNA set: GO0005876 spindle microtubule
